Organism: Homo sapiens
Source: Enrichr library GO Biological Process 2026
Set type: genes annotated to a Gene Ontology biological process
Resource: http://www.geneontology.org/

Genes (59):
RPL26, POU4F1, TFAP4, USP10, ATRX, BATF, TP53, PMAIP1, MDM2, E2F7, TP53BP2, BOK, ATM, TRIAP1, PAXIP1, MYBBP1A, CDKN1B, KAT5, PIDD1, MDM4, NBN, MYO6, ZNF385B, IFI16, GTSE1,
RRP8, RPS27L, CDKN1A, PPP1R13B, PLK3, NDRG1, ACER2, GREM1, PLK2, SESN2, HINT1, CASP2, JMY, MAGEA2, FOXM1, MUC1, STK11, PML, RPS6KA6, CRADD, HIPK2, PRAP1, PPP2R5C, PYCARD, CASP6,
PDK2, GML, CHEK2, POU4F2, BCL3, RBM38, SP100, FHIT, DDX5

Set: Signal Transduction by P53 Class Mediator (GO:0072331)
